Organism: Rattus norvegicus
Source: Gene Ontology annotations
Aspect: molecular function
Further genes annotated only to more specific terms: 699
Evidence codes: EXP inferred from experiment; IBA biological aspect of ancestor; IDA direct assay; IEA electronic annotation; ISO sequence orthology; ISS sequence or structural similarity

Genes annotated directly (8):
- Ddx3x (DEAD-box helicase 3, X-linked): enables, ISO
- Entpd1 (ectonucleoside triphosphate diphosphohydrolase 1): enables, IDA PMID:22100451; IDA PMID:9221928; IDA PMID:9364474; IBA; 2 more
- Entpd2 (ectonucleoside triphosphate diphosphohydrolase 2): enables, EXP PMID:10231370; EXP PMID:11229804; EXP PMID:15362980; EXP PMID:23830739; 4 more
- Entpd6 (ectonucleoside triphosphate diphosphohydrolase 6): enables, IDA PMID:11042118
- Entpd8 (ectonucleoside triphosphate diphosphohydrolase 8): enables, EXP PMID:17095758; IBA; IEA; ISO
- Npdc1 (neural proliferation, differentiation and control, 1): enables, IEA
- Rhot2 (ras homolog family member T2): enables, IEA
- Smpdl3a (sphingomyelin phosphodiesterase, acid-like 3A): enables, IEA; ISS; ISO

Genes annotated directly: enables, IEA; ISO (7):
- Abce1 (ATP binding cassette subfamily E member 1)
- Ddx20 (DEAD-box helicase 20)
- Dhx29 (DExH-box helicase 29)
- Entpd3 (ectonucleoside triphosphate diphosphohydrolase 3)
- Entpd4 (ectonucleoside triphosphate diphosphohydrolase 4)
- Entpd7 (ectonucleoside triphosphate diphosphohydrolase 7)
- Ntpcr (nucleoside-triphosphatase, cancer-related)

GO term: ribonucleoside triphosphate phosphatase activity
Catalysis of the reaction: a ribonucleoside triphosphate + H2O = a ribonucleoside diphosphate + H+ + phosphate.
Identifier: GO:0017111
Synonyms: NTPase activity
Parent terms: is a pyrophosphatase activity
Child terms with annotated genes: GTPase activity (336); ATP hydrolysis activity (388); CTPase activity (8); ITPase activity (3)
